Organism: Bos taurus
Source: Gene Ontology annotations
Aspect: molecular function
Evidence codes: IBA biological aspect of ancestor; IEA electronic annotation; ISS sequence or structural similarity

Genes annotated directly (7):
- ATF2 (activating transcription factor 2): enables, IEA
- ATF4 (activating transcription factor 4): enables, ISS
- CRTC1 (CREB regulated transcription coactivator 1): enables, IEA
- CRTC2 (CREB regulated transcription coactivator 2): enables, IEA; IBA
- CRTC3 (CREB regulated transcription coactivator 3): enables, IEA; IBA
- DDIT3 (DNA damage inducible transcript 3): enables, ISS
- SIK1 (salt inducible kinase 1): enables, IEA

GO term: cAMP response element binding protein binding
Binding to a cAMP response element binding protein (a CREB protein).
Identifier: GO:0008140
Synonyms: 3',5' cAMP response element binding protein binding; 3',5'-cAMP response element binding protein binding; adenosine 3',5'-cyclophosphate response element binding protein binding; CREB binding; cyclic AMP response element binding protein binding
Parent terms: is a DNA-binding transcription factor binding
